microRNA set: AAMP
Species: Homo sapiens
Database: miEAA, NPInter mature

microRNAs (28):
- hsa-miR-708-3p
- hsa-miR-193b-3p
- hsa-miR-191-3p
- hsa-miR-342-3p
- hsa-miR-483-3p
- hsa-miR-4284
- hsa-miR-142-3p
- hsa-miR-329-3p
- hsa-miR-634
- hsa-miR-3202
- hsa-miR-4311
- hsa-miR-3153
- hsa-miR-582-3p
- hsa-miR-362-3p
- hsa-miR-141-3p
- hsa-miR-1226-3p
- hsa-miR-633
- hsa-miR-1236-3p
- hsa-miR-130b-3p
- hsa-miR-183-3p
- hsa-miR-877-3p
- hsa-miR-3133
- hsa-miR-325
- hsa-miR-628-3p
- hsa-miR-361-3p
- hsa-miR-371a-3p
- hsa-miR-216b-5p
- hsa-miR-545-3p
